# dihydrobiopterin metabolic process

Organism: Mus musculus
Source: Gene Ontology annotations
Aspect: biological process
Evidence codes: ISO sequence orthology

The chemical reactions and pathways involving a dihydrobiopterin, a reduced pteridine derivative related to folic acid; it acts as an electron carrier in tyrosine biosynthesis and its quinoid form is produced by oxidation of tetrahydrobiopterin in several biological hydroxylation reactions.

Genes annotated directly (1):
- Gch1 (GTP cyclohydrolase 1): involved in, ISO

Identifier: GO:0051066
Synonyms: dihydropterin metabolic process; dihydropterin metabolism
Parent terms: is a pteridine-containing compound metabolic process
